regulation of plasminogen activation (GO:0010755)
Mus musculus, miEAA, GO Annotations indirect mature

microRNAs (18):
- mmu-miR-1192
- mmu-miR-1264-3p
- mmu-miR-298-5p
- mmu-miR-329-3p
- mmu-miR-338-5p
- mmu-miR-344d-3p
- mmu-miR-344e-3p
- mmu-miR-362-3p
- mmu-miR-369-3p
- mmu-miR-374b-5p
- mmu-miR-410-3p
- mmu-miR-466f-3p
- mmu-miR-466i-3p
- mmu-miR-466m-3p
- mmu-miR-466o-3p
- mmu-miR-495-3p
- mmu-miR-543-3p
- mmu-miR-759
